GO term: positive regulation of intrinsic apoptotic signaling pathway
Species: Gallus gallus
Database: Gene Ontology annotations
Description: Any process that activates or increases the frequency, rate or extent of intrinsic apoptotic signaling pathway.
Identifier: GO:2001244
Synonyms: positive regulation of intrinsic apoptotic pathway; positive regulation of intrinsic apoptotic signalling pathway; positive regulation of mitochondrial-mediated apoptotic pathway
Parent terms: is a positive regulation of intracellular signal transduction; is a positive regulation of apoptotic signaling pathway; is a regulation of intrinsic apoptotic signaling pathway
Regulates: positively regulates intrinsic apoptotic signaling pathway
Child terms with annotated genes: positive regulation of oxidative stress-induced intrinsic apoptotic signaling pathway (4); positive regulation of endoplasmic reticulum stress-induced intrinsic apoptotic signaling pathway (2); positive regulation of intrinsic apoptotic signaling pathway by p53 class mediator (4)
Aspect: biological process
Evidence codes: IBA biological aspect of ancestor; IEA electronic annotation; ISS sequence or structural similarity

Genes annotated directly (3):
- LCK (LCK proto-oncogene, Src family tyrosine kinase): involved in, IEA; ISS
- BID (BH3 interacting domain death agonist): involved in, IEA; IBA
- A0A8V1AJI2: involved in, IBA

Genes annotated directly: involved in, IEA (8):
BCLAF1, BECN1, CAV1, DFNA5, FIS1, NKX3-1, SIAH1, SLC9A3R1

Further genes annotated to more specific terms (10):
- FBXW7 (F-box and WD repeat domain containing 7)
- LOC419074 (F-box/WD repeat-containing protein 7)
- MCL1 (MCL1 apoptosis regulator, BCL2 family member)
- MSX1 (msh homeobox 1)
- MYC (v-myc avian myelocytomatosis viral oncogene homolog)
- NCK1 (NCK adaptor protein 1)
- RPS7 (ribosomal protein S7)
- SFPQ (splicing factor proline and glutamine rich)
- SIRT1 (sirtuin 1)
- TP53BP1 (tumor protein p53 binding protein 1)
